Phenotype: decreased urine nitrite level
Species: Mus musculus
Database: Mouse Genome Informatics, Mammalian Phenotype annotations of single-gene genotypes
Description: lower than normal amount of nitrite (NO2-) in the urine; suggestive of impaired nitric oxide (NO) release
Identifier: MP:0011742
Synonyms: decreased nitrite excretion; reduced nitrite excretion; reduced urine nitrite level
Parent terms: is a abnormal urine nitrite level

Genes whose perturbation gives this phenotype (2):
- Bdkrb2 (bradykinin receptor, beta 2): Bdkrb2<tm1Jfh>/Bdkrb2<tm1Jfh> PMID:12560214
- P2rx4 (purinergic receptor P2X, ligand-gated ion channel 4): P2rx4<tm1Ando>/P2rx4<tm1Ando> PMID:16327800
